microRNA set: Cell-cell junction organization
Species: Homo sapiens
Database: miEAA, miRPathDB Reactome mature

microRNAs (2):
hsa-miR-155-5p, hsa-miR-8056
